Organism: Macaca mulatta
Source: Gene Ontology annotations
Aspect: molecular function
Evidence codes: IBA biological aspect of ancestor; IEA electronic annotation

Genes annotated directly (4):
- ENPP1: enables, IBA; IEA
- ENPP2: enables, IBA
- ENPP3: enables, IEA
- FAN1 (FANCD2 and FANCI associated nuclease 1): enables, IEA

GO term: phosphodiesterase I activity
Catalysis of the sequential hydrolytic removal of 5'-nucleotides from the 3'-hydroxy termini of 3'-hydroxy-terminated oligonucleotides.
Identifier: GO:0004528
Parent terms: is a exonuclease activity; is a phosphoric diester hydrolase activity
